Organism: Homo sapiens
Source: miEAA, NPInter mature

microRNAs (39):
hsa-miR-20a-3p, hsa-miR-1827, hsa-miR-1286, hsa-miR-539-5p, hsa-miR-526b-3p, hsa-miR-3148, hsa-miR-609, hsa-miR-1270, hsa-miR-106b-3p, hsa-miR-654-3p, hsa-miR-17-3p, hsa-miR-548t-5p, hsa-miR-940, hsa-miR-181a-2-3p, hsa-miR-4270, hsa-miR-520h, hsa-miR-216a-3p, hsa-miR-4252, hsa-miR-548d-3p, hsa-miR-643, hsa-miR-935, hsa-miR-601, hsa-miR-936, hsa-miR-20b-3p, hsa-miR-1276,
hsa-miR-2053, hsa-miR-3130-3p, hsa-miR-520g-3p, hsa-miR-219a-2-3p, hsa-miR-367-3p, hsa-miR-106a-3p, hsa-miR-27b-3p, hsa-miR-1266-5p, hsa-miR-519d-3p, hsa-miR-3115, hsa-miR-93-3p, hsa-miR-27a-3p, hsa-miR-4313, hsa-miR-513a-3p

microRNA set: LITAF
